Phf6 (PHD finger protein 6)
Mus musculus, ChIP-Atlas target genes

Method: ChIP-seq peaks within 1 kb of the transcription start site, averaged over public experiments; at most 1,000 genes are listed

Genes ranked by mean peak score (1000):
Prepl, Camkmt, Cdca7, Rnf187, Asmt, Ddx17, Taf6, Cnpy4, Riok2, Hnrnpa2b1, Cbx3, Sfi1, Epc2, Wapl, Tmem267, Rpl32, Slc39a10, Rps29, Dtnb, Ostc, Phf5a, Aco2, Sspn, Pgk1, Oasl1,
H2bc6, H1f4, Wasf1, Cdc40, H1f3, Axin2, Vmn2r4, Dclre1b, Ap4b1, Arid5b, Acsf3, Dux, Hsp90aa1, Smim10l1, H1f2, Gpr137, Bad, Parp2, Xpo7, Hjurp, A730008H23Rik, Zfp978, Tex14, Tti2, H3c15,
H3c14, H2ac19, H2ac18, Eapp, Parp6, H3c3, Aldh18a1, Ube2e3, H4c1, H3c1, Stk3, Klhdc10, Septin7, H3c13, H2bc18, E2f5, Naa16, Gabpb2, Rbm5, Cnep1r1, Matr3, Irf2bpl, Bloc1s6, Ticrr, H3c6,
Trip11, Itm2b, Dnmt3a, Rnf38, Hnrnpul1, Eloc, Scyl1, Eif4g2, Tent2, Btaf1, Pigl, Ncor1, Nudt3, Eif4a1, Tcte3, Dynlt2a2, Dynlt2a3, Akap10, Clk1, Ambra1, Rhot1, Zzef1, Smndc1, Cyb5d2, Ypel1,
Pomt2, Gstz1, H4f16, Scrt2, Rnps1, Paip1, Fanci, Tma7, Ccdc51, Wdtc1, Serp1, Malt1, Eif2a, Tmem192, Zcchc7, H3c7, Gramd1b, Gapvd1, Eif1, Lrrc42, Ift25, Spg11, Dr1, Ddi2, Kdm3b,
H2bc4, H2ac6, Ranbp2, Pcbp2, Pi4k2a, H3c4, Rab5b, Pak2, Zmym4, Ep300, Oard1, Nfya, Erdr1x, Rab5if, Cops3, Cep55, Cct4, H3f3b, Dennd6a, Map4k5, H2bc21, H2ac21, H2ac20, Gphr, Dis3l,
Atl1, Adss, Ss18, Fam168a, Cnot3, Smc5, Rpn1, Donson, 1600014C10Rik, Ddx42, Ccdc47, Micu2, Eif4b, Secisbp2l, 0610030E20Rik, Xpot, Slc6a15, Cct8, Tra2a, Ints12, Gstcd, Dusp12, Klf7, Bhlhe40, Cul3,
Ccna2, Tbca, Nipbl, Gdi2, Cdkn2a, Trim28, Rp9, Ipo7, Rheb, H4c3, Ctdp1, Atxn2l, Vps4b, Mrps9, Mis18a, Eif3a, Rnf19a, Eif4ebp1, Mtrf1l, Xpo6, Rock1, Mtx2, Atrn, Usp47, Lcor,
Sod1, H3c11, Clcn4, Golm2, Cep350, Zc3h7b, Tlk2, Med7, Ipo11, Arpc2, Tmem135, Srsf6, Plscr1, Lyn, Rpl27, Clpx, Slc16a1, H3c2, H2ac4, Emsy, Zdhhc5, Ino80, Gm51573, Zfp384, Eif4e,
Zbtb44, Taf5, Metap1d, Eif2ak3, Ehmt1, Wdr41, Anapc1, Ppp3cb, Phc3, Esyt1, Capn7, Ube2r2, Ssu72, Pcbd2, Kansl1, Ercc5, Zfp619, Tnpo1, Mosmo, H2bc27, Atp6v1h, Ythdf2, Pkn2, Eri3, Ccne2,
Prpf4b, Itgb1, Ifnar1, Cmpk1, Nptn, Fhip1b, Lipt2, Canx, Dmxl1, Btbd10, Uba2, Susd1, Rpl5, Or2z8, Idh3a, Gpr155, Pus10, Cbll1, Atf1, Ermardl1, Hmox2, Fnip1, Fndc3a, Rab6a, L3mbtl3,
Atn1, Rab8b, Pibf1, Ireb2, H1f5, Dis3l2, Dis3, Zfp62, Elovl5, Vezf1, H3c8, Ccni, 2010109A12Rik, Trpc4ap, Pag1, Lman1, Hmbs, Fnbp4, Lsm11, Rap1b, Oxa1l, Kdm5a, Hmgb2, Gabarap, Strbp,
Rnf4, Psmd3, Nbn, Morc3, Klhl9, Zbtb8os, Zbtb11, Tmem70, Rcn1, Rc3h1, Rbbp4, Gabpa, Fem1b, Epc1, Crlf3, Atp5pf, Sf3b1, Myl12a, Tmed10, Rusf1, Map3k2, Copb1, Tdrd3, Rsbn1l, Elf2,
Tank, Sec24a, Rfk, Ppp6c, Iqgap1, Fam204a, Arf6, Abcg1, Zranb2, Zfp638, Ubac2, Mast2, Fam107b, Ywhab, Rad21, Pdss1, Rundc1, Ptges3l, Pde8a, Strn, Srsf4, Nfkbia, Bnip2, Zfp398, Tatdn3,
Slc22a5, Nsl1, Ints13, Fgfr1op2, Txndc16, Stau1, Memo1, Gpr137c, Dhx15, C2cd2, Sass6, Immt, Golga1, Ifnar2, Erbin, Aplp2, Jak1, Ermard, Arf1, Zfp157, Urgcp, Txnrd3, Rtn3, Rere, Igfbp2,
H4c4, Fam185a, Dcaf12, Ccdc146, Caap1, 1700066M21Rik, Sh3glb1, Sh3bp5, Ola1, Krcc1, Dlst, Atad2, Ubap2l, Smim15, Mthfd2l, Kpnb1, Ints8, Hnrnpm, Dhx40, Dcun1d5, Capza1, Ltap1, Spata31e2, Rdm1, Ift81,
Esd, Cnih1, Zdhhc1, Trim29, Tpp2, Sptan1, Snrpd1, Setd2, Eef1akmt2, Ctcf, Cacnb2, Atg16l1, Asxl2, Usp34, Umps, Lnpk, Cpne3, Ermardl2, Zfp106, Vti1b, Txnl1, Senp1, Rpl29, Pias1, Pfkm,
Ncoa3, Lsm1, Dyrk1a, Crem, Cfap298, Bag4, Arfgef2, Tsn, Rab14, Maml1, Gpcpd1, Fyn, Dars1, Picalm, Phlpp2, Nfatc2ip, Nek9, Ndel1, Cct2, Wrnip1, Mcl1, Larp4b, Dcaf5, Alad, Wbp11,
Msra, H2bc12, H2ac12, Creb1, BC049715, Zfp24, Zcchc9, Zc3h7a, Ythdc2, Stat3, Papss1, Rmp64, Nars2, Myl4, H2bc15, H2ac15, Frg2f1, Foxj3, Ethe1, Ctsc, Crot, Chd1, Cdc27, Bid, Zyg11b,
Ubtd2, Thbs3, Scmh1, Rpn2, Ptpn2, Mtx1, Mroh8, Itprid2, Efr3a, Cd81, Abcd3, Stard7, Pip4p2, Heatr5a, Csnk2a1, Braf, Alkbh3, Aggf1, Tanc1, Rab11a, Ppp1r12a, Naa25, Cep41, Brpf1, Stx12,
Prdx6, Nfxl1, Nae1, Mthfd1l, Ezh2, Cep68, Ca7, Ca2, 4930444P10Rik, Trib3, Smc3, Rsbn1, Rbm6, Lcmt1, Acadm, Wasl, Trim59, Rad54l2, Naca, Hlcs, Cep135, Brd7, Akap11, Ttc3, Suox,
Pigp, Patl1, Mrtfa, Dhx33, Cgrrf1, Cd164, Whamm, Tmem9b, Tmed5, Slc4a7, Mars2, Hnrnpr, Hbs1l, H2bc9, Eif3b, Ddx50, Ccdc18, 5730455P16Rik, Zfp706, Zc3h15, Zbtb26, Smarce1, Scaf4, Rps20, Rabgap1,
Nufip2, Ndufb1, Cpsf2, Zfp850, Tmx4, Tasor2, Srp19, Prdx3, Pgm2l1, Pcnp, Kdm6a, Fgd4, Exoc2, Eps15, Crkl, Atf4, Zfp709, Wdr33, Afg2b, Prpf8, Bod1, Bfar, Zfp982, Zbtb38, Scaf8,
Rmi2, Nus1, Mto1, Hmgn1, Gmds, Exoc5, E130308A19Rik, Ap5m1, Wdr43, Sart1, Rrs1, Rnf150, Mark3, Lrrc56, Ifngr2, Hras, Arhgap42, Vps54, Tmf1, Sdhaf2, Pdk1, Mov10, Man2c1, Ip6k1, Gdpgp1,
Eloa, Cpsf7, Cib1, Cast, Aldh5a1, Adnp2, Zgrf1, Tnpo3, Tnip2, Tlk1, Taok1, Scarb2, Ptbp3, Nfatc3, Lsm12, Larp7, Kansl3, Pabir1, Cep83, Atad2b, Stim2, Gars1, Zfp12, Ttc9c, Tm9sf2,
Taf15, Sesn1, Rbfox2, Pum2, Prdx1, P4ha1, Map3k3, Hnrnpul2, Ap1g1, Abcb4, Zfp623, Smap2, Rtn4, Rad18, Mettl25, Ccdc59, Atp5mc3, Xpnpep3, Usp53, Tlcd3a, St13, Rnf6, Ralgapb, Mapk8, Gigyf2,
Cfap97, Cdc42ep3, Togaram1, Rnf141, Rbm45, Ncbp3, Klhl28, Ints7, Htt, Gspt1, Dtl, Dennd5a, Celf4, Cdc25a, Zfp871, Xpr1, Tor1aip2, Tor1aip1, Socs6, Snx13, Slc35a1, Sertad2, Senp6, Poldip3, Plekhg1,
Mlf1, Ikzf3, Ginm1, Filip1l, Ddx1, Ccdc50, Aven, Arl14ep, Arih2, Areg, Ahr, Tra2b, Tbc1d5, Rbm17, Marchf8, Hmgcs1, Frs2, Fbxw11, Cnbp, Ccdc117, Tle4, Syt7, Snx2, Rangap1, Ralgapa2,
Pik3ca, Oxct1, 9430015G10Rik, Wdr12, Vim, Usp38, Usf3, Tnfrsf19, Rad23b, Polr2m, Ephb6, Carf, Ankhd1, Tspan13, Sub1, Numa1, Nanp, Mtmr2, Mapk1ip1l, Elk4, Dnajc1, Cep72, Bpnt2, 2300009A05Rik, Zfp397,
Trap1, Snx5, Rtraf, Rbbp6, Polk, Mgme1, Herc4, Fhip2a, Cert1, Arcn1, Vamp4, Tmem62, Timm23, Sucla2, Prrc2c, Phip, Parg, Pard3, Kdsr, G3bp2, Eed, Ctnna1, B4galt4, Ube2l3, Tuft1,
Srp72, Relch, Rbm33, Pign, Mtpn, Gmnn, Bzw2, Ankmy2, Vps13b, Vcp, Tars3, Rlf, Pold3, Glg1, Faf1, Exosc2, Cpsf6, Bod1l, Ago4, Sik2, Selenot, Pi4kb, Larp4, Kdm2a, Il10rb,
Fgfbp3, Ern1, Zfp568, Tnks, Tet2, Pdlim1, Oxsm, Ngly1, Hif1a, Fbxl5, Cs, Cibar1, Cecr2, Cat, Baz1b, Wdr47, Tstd2, Trnt1, Trim7, Slc23a2, Scaper, Ptpdc1, Phkb, Nt5m, Ncbp1,
Itfg1, Fbxo9, Fbxl3, Cyct, Cilk1, Ccng1, Acbd6, Ttc39b, Trim27, Tmem175, Thoc3, Stx6, Sik3, Rfc1, Prpf19, Ppp2ca, Pigk, Pafah1b2, Nsd3, Net1, Mrpl9, Mrpl39, Morf4l1, Mettl9, Mbnl1,
Gak, Fhip2b, Eef1a1, Cdk2, Zfp869, Trmt10a, Tprkb, Tcp11l2, Sys1, Sae1, Rbms1, Rbm27, Phf21a, Pgap2, Pdss2, Nat8f1, Mttp, Mrpl17, Ifi44l, Hmgxb4, Frat1, Erc2, Dicer1, Cnih4, Cdc5l,
Ccnt2, Btg1, Ankle2, Usp46, Tdp2, Rpl34-ps1, Rpl34, Otud7b, Nprl3, Luc7l, Itga4, Ift88, Gab1, Far1, Fam13b, Cbl, Cbfb, Arl8b, Acot13, Zfp617, Ywhae, Yipf4, Vmp1, Ube3a, Rbm25,
Pxk, Ptrh2, Ppp3r1, Osbpl11, Nrf1, Nop9, Kif11, Ikzf1, H3f3a, Gpatch8, Gabpb1, Gabarapl2, Fam171b, Faf2, Epha5, Ei24, E4f1, Dhrs1, Tef, Serf2, Prmt9, Oga, Nf2, Gmps, Gmcl1,
Fig4, Fam174a, Ecpas, Dennd4a, Cmas, Cers2, Anxa9, Amph, Ak9, Afg3l2, Trim37, Tmem170b, Snx9, Rhog, Ptbp2, Npepps, Nedd9, Htra2, Dym, Borcs5, Api5, Actr3b, Vwa8, Ubn1, Tm2d2,
Ptpmt1, Kdg4, Lactb, Glyr1, Erap1, Cacul1, Aph1b, Adam9, Abhd17b, 1110059E24Rik, Zbtb6, Uxs1, Usp6nl, Ube2n, Tmem59, Tceanc2, Stip1, Spin1, Smchd1, Sinhcaf, Prcc, Nsun6, Eif3f, Clns1a, Atr,
Arl5b, 1700065D16Rik, Tsc1, Tpm1, Tmed7, Slc25a3, Ska3, Mrpl57, Ksr2, Hspa9, Fbxo3, Eif1a, BC005537, Ap3m1, Adk, 4931422A03Rik, Zfp119a, Zc3h13, Ythdc1, Xrn2, Vps26a, Usp40, Top1, Tmco6, Tex30,
Ssh2, Spcs3, Snrpe, Slc39a6, Slc25a46, Skp1, Scoc, Ptprj, Pstk, Pcmt1, Nr2c1, Nmt2, Mios, Manea, Lats1, Gtf2a2, Gnpnat1, Fyco1, Fam161a, Erg, Elp2, Eif4e3, Cfl2, Cdv3, Tab2
